RP11-677M14.7
Homo sapiens, miEAA, NPInter mature

microRNAs (8):
hsa-miR-487a-3p hsa-miR-409-5p hsa-miR-138-2-3p hsa-miR-129-5p hsa-miR-33a-3p hsa-miR-33b-3p hsa-miR-154-3p hsa-miR-1306-3p
